Bladder-b cell
Homo sapiens, Harmonizome dataset Tabula Sapiens Gene-Cell Associations

b cell from bladder associated with CL_0000236 (Tabula Sapiens)

Set type: cell type
Association: gene-cell type associations by differential expression of gene across cell types
Measurement: gene expression by RNA-seq

Genes (100):
RHEBL1, CD70, ZBTB32, CD80, CCNA2, HMMR, SPIB, KIF2C, HLA-DQA1, CCL17, TOP2A, TPX2, AURKB, HMSD, GTSE1, NUF2, MKI67, FUT7, UBE2C, KBTBD8, CDCA8, IRF4, EBI3, KIF11, PIKFYVE,
CENPA, CENPF, STAG3, CENPE, ADGRG5, LMNB1, KIFC1, SHCBP1, TK1, CDCA2, FANCI, CCL22, CXCL10, CDCA3, ASPM, CDK1, BIRC3, CHRNA5, CCNB2, PRR11, BANK1, CD83, DLGAP5, LTA, SEMA7A,
CCNB1, KIF23, KIF15, KIF14, BUB1, BIRC5, MCOLN2, CCR7, BCAS4, MELK, RASGRP3, NCR3, NIPSNAP3B, SNX22, SPAG5, HSPH1, AIM2, TNFRSF13C, NCAPG, HSPA6, NUSAP1, CLSPN, EZH2, ORC6, SP140,
TNFRSF13B, NCAPH, CDKN3, DEPDC1B, PIF1, TEX9, CKAP2, FBXO5, ADD2, PLK1, AP1S3, POU2F2, HELLS, STIL, PARP15, SKA1, ZGRF1, NCAPG2, FAM111B, DUSP4, CD79A, TTK, CKS2, CEP55, CACYBP
